Cell type: T helper 2(Th2) cell, Spleen, Colorectal Cancer
Species: Homo sapiens
Database: CellMarker 2.0
Cell Ontology: CL:0000546
Papers: Single-cell transcriptome analysis reveals tumor immune microenvironment heterogenicity and granulocytes enrichment in colorectal cancer liver metastases. Cancer letters 2019 (PMID 31610266)
Tissue: Spleen
Condition: Colorectal Cancer

Marker genes (2):
- GZMA (granzyme A): experiment (PMID 31610266)
- MAF (MAF bZIP transcription factor): experiment (PMID 31610266)
